Organism: Homo sapiens
Source: MSigDB C2, Enrichment Map gene sets

Genes (5):
IFNG IFNGR1 IFNGR2 JAK1 STAT1

Pathway: BIOCARTA_IFNG_PATHWAY
